Organism: Homo sapiens
Source: ChEA3 tissue library, cervix
Content: genes co-expressed with the factor in samples of this tissue

Co-expressed genes (300):
PRDM5, OPHN1, TADA2A, ZNF431, BDP1, HSPD1P11, SMG1P1, ACOXL, GPATCH2L, GOSR1, ANKRD36B, ERCC6L2, MTBP, RUFY2, NABP1, PLEKHA1, ZNG1A, ORC6, ESYT3, ORC4, SMG1P3, DDHD1, RALGAPA1, SCAF11, BBIP1,
CHD9, LINC02210, RIF1, SMG1, NEB, HERC2P9, YAF2, PMS1, N4BP2L2, MTHFD1P1, CFLAR, ODCP, PPIP5K2, TAS2R18P, ZNF620, PUM3, PHF20L1, SFXN2, RNF222, DDX52, VTI1A, ARID2, SLC25A16, AC005042.2, SLF2,
DDX18P1, POC1B, SMG1P4, ANKRD36C, HELLS, BDH1, AGPAT4, SPATA6L, PBLD, ARHGAP26, TAS2R30, CLASP2, RP11-173G21.1, CYB5R4, FUT1, OFD1, INTU, MGA, POU5F2, UBE3A, RP11-75A9.3, TAS2R31, SMG1P5, TAS2R19, CCDC14,
KYNU, RPAP2, SHPRH, ATM, WDFY3, PCNX4, CEP83, MORC4, TMEM236, CCNT2, LRIG2, RP11-1264N5.1, INO80C, SCAI, SFT2D2, FAM228B, MPV17L, OSGEP, ZNF714, ZNF562, RBM39, UBE3D, ZNF37BP, ANKRD36, LCOR,
VPS13B, PCNX1, YY1P1, CHD1, MEGF11, FBXL20, CEP43, TTN, METTL8, BLOC1S6, HSD17B2, AP000563.2, SREK1, SMAD2, GPR135, TIMM23B, GGNBP2, MDN1, TRAPPC8, POLQ, AGO3, TNPO1P1, OPRM1, NOPCHAP1, GPR22,
RALGAPA2, INSYN2A, RANBP17, CCDC144A, SPICE1, RP11-345J4.5, RP11-420K10.1, ZNF81, WI2-88277B6.1, EIF3FP1, ZC3H14, TMEM45A, ZNF800, NF1, ANGPT2, FRK, ZNF90P1, EIF5P2, CFAP69, LDHAL6CP, ARID1B, RP11-365D9.1, HERC2P3, DDX55, PACRGL,
TM4SF20, EDRF1, ALG11, RP11-22B10.3, ETNK1, RP11-508N12.3, MTHFD2L, KIAA0586, STXBP5L, DNAJC10, AFG2A, CPLANE1, MTND1P6, LRRC37A4P, RP11-176H8.1, DCP2, FGF13, NBEAL1, EZH1, RP3-453I5.2, RP11-98J23.1, SNX18P25, RBM22P4, DOP1A, PCDHA4,
BPTF, DEPDC5, ZNHIT3, SMG1P2, OMG, ATAD2B, DMXL2, SPG11, ZNF471, RRN3P1, SULT1B1, CCDC144BP, STMND1, CYSLTR1, KIR3DX1, SPIN3, GAPDHP39, S100PBP, DOC2A, NAPG, OR13K1P, LPAL2, THUMPD1, B4GALNT2, CEP192,
BIRC6, OMD, ZNF774, TAS2R15P, ATR, RP11-39E3.5, VN2R10P, VPS13C, GSTM3P2, RYKP1, DDX18, MYNN, SKINT1L, SNX18P10, THNSL2, GEN1, ZNF674, RP11-680L20.1, MIPOL1, RP3-363L9.1, ZDHHC17, ALG13, BRCA2, FTO, EFCAB6,
TMEM182, TRPM7, TPM3P9, ZDHHC13, SSBP2, FAM47E, NAIP, RP1-154J13.3, RP11-39E3.4, RALGAPA1P1, MTO1, ZNF557, PLEKHA5, LATS1, GK5, SYNE2, TRA2B, TMEM161B, ZNF292, ZNF675, RP11-124L9.2, VPS13A, ZNF382, THADA, CTD-2522E6.4,
RGPD5, KRT18P15, DDX18P5, C12orf76, DMTF1, NPAT, TAS2R4, RPS6KA5, NPHP3, MCPH1, RP11-974F13.5, RP11-438N5.2, RP11-288K12.1, TBC1D8B, TSPAN31, SRSF10, SCAND3P1, EFHC1, SLC6A20, RP11-767L7.1, AC097721.1, RP11-401G5.1, LMBR1, FANCB, TACR1,
SMC5, RCC2P4, HMGB3P21, GTF2H2, A1BG, ANGEL2, ZNF280D, ANKRD18A, ZNF780A, GDAP2, CEP76, L3MBTL1, ZBTB37, EFCAB13, KIF6, CLIP1, TAS2R46, C2CD3, LINS1, NCR3LG1, NCBP3, ALG10, DUXAP9, OR7A19P, KDM5A

Transcription factor: ZNF559 (zinc finger protein 559)
